Gene list: Metabolic Acidosis MP:0012551
Species: Mus musculus
Database: Enrichr library MGI Mammalian Phenotype Level 4 2024
Set type: genes associated with a phenotype
Resource: http://www.informatics.jax.org/

Genes (11):
Nos1, Cul3, Wnk4, Klhl3, Sod2, Slc4a1, Kcnj1, REN, Slc4a4, Slc12a1, Ca2
